Organism: Homo sapiens
Source: Harmonizome dataset Roadmap Epigenomics Histone Modification Site Profiles
Set type: histone modification site profile
Association: gene-histone modification site profile associations by modification of histone near gene in cell or tissue
Measurement: histone DNA-binding by ChIP-seq

Genes (2592):
ZNF37A, UBE2E2, ACER2, UBE2C, ZCCHC7, SGK2, CENPL, ZNF529, ADPRM, RBM41, GLE1, VTI1A, CCDC15, SNRPF, VPS26C, SNORD36B, BPGM, NNMT, RIPK4, EXOSC4, ANAPC1, MOV10, IDO1, BCKDHA, SNORD74,
MFAP5, NOC3L, ESR2, MOXD1, ZNF471, DCTN6, ZNF670-ZNF695, ZNF557, SPAG5, CCNDBP1, SASS6, ZNF660, NHLRC3, FAAP24, THEM4, UBE4A, OCEL1, FPGT, MIR3925, GSTP1, CCNYL1, HFM1, NOP2, EXOC4, BBS9,
LSM10, ZNF276, H2BC18, SON, RNU11, TCEAL9, ABHD12, BRCA1, STAT5A, ZCCHC10, RRN3, AGA, KCTD15, KCNQ1, BCKDHB, SCAMP4, LOC286238, ANAPC7, ZNF425, SCAP, ORMDL1, HELLS, P2RY13, ANAPC2, RBBP8,
IL1RN, PRTFDC1, LONRF2, CTNS, SLC30A5, LARS2, TRIP12, ECE2, SAMTOR, ZNF844, LOC100129361, RPL13, MIR3178, CABCOCO1, SLC25A40, ESRP1, H2BC5, STT3A, CLIP1, WDR18, DNAJC14, SAP30BP, CCDC34, CRIP2, SBDS,
KRAS, OTUD1, RSRC1, RHBDD2, GEN1, FBXO4, TRAF7, PYROXD2, NOL8, ZFP69B, P4HTM, SH3GLB2, PAXBP1-AS1, ZSCAN30, DDX50, GOLGA1, REXO4, FAH, AATF, ITGAE, RFTN2, HLCS, MAPK8IP3, TOR2A, MFSD6,
RAP2C, ZNF584, ABCB8, PROX1, ARHGAP19, MALSU1, MIB1, FAM20C, LOC645513, KRT10-AS1, GXYLT1, SNORD21, CEP70, CUTC, ZNF585B, LCN2, TXNDC16, ATP6V1H, BTBD3, KMO, SUPV3L1, VPS26A, S100A16, ZNF836, IPPK,
PET100, DBT, MTX3, IRAK1BP1, PBLD, COPA, LRRC19, UFL1, LSR, KCNK6, FTCDNL1, RPF1, IMP4, HGS, DNAH6, TBC1D25, SNORA44, ERICH6, HDHD2, KDM8, EEF1AKMT3, ATP7A, CENPH, PLCE1, GPHRA,
HMCN1, RNF32-DT, UCHL3, XDH, DNAI2, TMEM41A, PRPF4, ZNF271P, TMTC4, MIR21, SLC10A5, ST7, CCNA2, DHDDS, HMMR, RCBTB1, RMND5A, RBBP7, SSBP1, XAB2, LRWD1, C2orf68, HIGD2B, RALGAPB, KLHL27,
MRPS17, CDK4, RNF32, MICU2, COX10, POLA2, TRIM21, CCDC61, OSTM1, MARK1, SCARNA5, USP20, STX8, NDUFS3, ZNF727, ASPSCR1, TAF13, FMN1, VMAC, RTN4IP1, IP6K2, METTL13, FABP5, ZNF148, MX1,
BLOC1S5, SZRD1, TTLL3, NEIL2, TUBA1C, MT1X, ESS2, LINC00574, CIBAR1, LOC730101, MRPL57, MCMBP, MIR4434, AK9, TTI2, POLB, PLCD4, CBFA2T2, CDK17, PPIL2, PMAIP1, IL1R1, DNAAF11, C1orf52, LRP10,
BTN2A3P, WASF2, MUC1, NDUFA13, BCCIP, GFER, SUMO1, GHR, TMEM50B, CSTF2, SNRPC, NOSIP, DACT1, DZIP3, GRPEL2, EEF2K, PSMC3, ANKRD36B, NRAS, REV1, PIGX, GGT5, POLA1, ZNF579, KCNE4,
RBBP5, TRIM44, TWF2, FAM24B, POLK, DCTN4, ARL16, IFT54, TMEM138, UTP15, DNAJC2, ABCC2, MUL1, SFXN2, ZNF197, APOBEC3F, RBM48, TMEM183A, PTER, CEACAM1, PGAP3, JMJD1C, RCCD1, CTU1, GAA,
FBLIM1, ERCC8, EID2B, PSMC5, MINDY3, KLHL22, SPAG5-AS1, MED13, ACY1, SUV39H2, FBXO9, SRSF10, TATDN1, PIN4, EIF2AK4, KRABD4, SOX5, TMEM18, PRPF40B, CTDSPL2, PHKA2, DNAJC10, SNORD139, INTS13, LRRC28,
KGD4, CYB5B, PHF23, COQ10B, ING4, LIPT1, ZNHIT1, FXYD6-FXYD2, DMPK, CYP2R1, ATAD1, H2AC16, CEP78, ZNF26, OXLD1, KDM5D, COX14, PACC1, CEP162, CYP4F3, ADAT3, MAF1, REEP4, PLOD1, CD27,
PRKAA1, TAB1, AARSD1, NARF, CRPPA, CLPTM1L, LILRB2, SDF2, SLC6A9, LINC00265, TBC1D31, ZNF37BP, MBTPS2, MED18, SNRNP70, CEP135, BANP, ANO10, NEK4, NUP35, UBAC2, PDK1, GOPC, SERPINB8, MICAL2,
METTL1, CCT7, FMC1, KCNJ5-AS1, GHITM, ERC1, DCAF16, COPB1, PERP, SUOX, ZDHHC15, DNASE2, ZNF215, SLC39A6, TMEM80, SNX4, NOXA1, CYB5R5, MIR641, GCA, AKR1B1, CDK2, PABIR1, TTPA, SMARCC1,
CA13, CLPTM1, BLMH, OSBPL10, ZNF202, SNX1, HIBADH, TIGD7, TRIM14, SHQ1, DHX8, ZNF585A, KCTD7, ORC6, MIR195, NEK3, ATXN1L, APLP2, AP1G1, YJU2B, SPNS1, RAB5C, FBXO46, LRRC47, SMG1,
POMZP3, ZNF318, DHX30, SP140L, RNF187, ZNF84, DDX49, XRN2, ZFP30, SENP5, TYW2, FUCA1, SC5D, CDR2L, LOC100499484, ZNF273, CYB5D1, CLP1, PCGF6, MAGOHB, CXCL2, CDKN2B-AS1, BCAS3, MIR760, HAUS6,
RNASEH2C, BAX, UBAC2-AS1, SMPD2, BTNL8, SRP14, USP13, DPY19L2, TMEM143, CCDC38, EBP, SMYD5, FBXL22, LOC100506178, FBXO48, CXorf58, ANKRD42, QPCTL, RHEX, NANP, UACA, ZNF692, NIPSNAP2, PPID, SGIP1,
TRAPPC11, POLE2, STAU2, RPS6KB1, EIF2B1, ATAD3B, SCP2, SPATA7, PIGM, COA4, PCOTH, SNORD58C, SNHG28, PRPF38A, NEURL2, CCDC171, GPATCH2, SEH1L, KLHL20, SPTY2D1, TTC5, CETN2, CCDC180, ABITRAM, ZNF135,
ZGPAT, NPNT, RABEP2, SNORA78, PHLDA2, FIP1L1, DDX52, MORN2, MIA2, UBB, USP34, RAB29, PDZD11, TAF1D, GIPC1, TSEN34, PSMD6, ZNF182, RIGI, SNX24, DLGAP5, PLAGL1, JOSD2, CRAT, PEX3,
TMEM259, AKIRIN1, CHURC1-FNTB, ITM2A, ASTE1, PIGW, TMEM92, ESRRA, ITGB3BP, MEAF6, SDF2L1, LPCAT3, ABCD2, ZNG1B, RELB, BKGD, SESN3, SELENOI, ST20-MTHFS, NOTCH1, ZNF547, CLSTN1, FGFR1OP2, DDX55, ANKRD22,
CHCHD2, LINC00612, TOP6BL, ZNF391, ZBED3, TAF9B, EMC1, CNOT3, DMWD, THG1L, TASP1, C11orf58, ASH2L, IFI44L, MIR4482, PEX1, S100PBP, KIF27, APOBEC4, VTI1B, REM1, RIC8A, TMEM128, SPACA5, AHSA1,
RAB22A, TUBGCP5, TPD52L2, MCRIP1, MLF1, C1orf53, MRPL3, SLC25A17, SLC26A2, VRK3, LTO1, COQ3, RNFT1, SLC35H1, KCTD13, TSN, SSNA1, ZNF454, TAF1, ACADSB, TTC3, TBC1D17, RUVBL1, POLD2, PARS2,
GGCX, GYG1, ZKSCAN2, ZNF214, TPK1, VTRNA1-1, NCOR2, COMMD9, IBTK, UQCRB, ATP6V0D1, SYT13, ACOT7, NEK11, ZNF443, FKTN, OGDH, SLC44A3, SKIC3, ACTA2, NBAS, IDH3G, YJU2, TAF6L, RNF139,
ZNF333, NDUFAF1, NACC1, ELP2, FAM86EP, FMO4, MVB12A, STAT2, DCBLD2, ARHGAP4, OSBPL8, LPXN, WDSUB1, DHTKD1, MRPL38, CFAP119, HEATR1, RIC8B, MCRS1, H2AC20, FPR1, MID2, TSLIG1, DNAJC18, MPV17L2,
CEP41, SPACA9, DIPK2B, CEP152, CEP83, GINS1, ICE1, PRR11, IMMP1L, TM2D1, MRPL18, PRPF18, PLEKHM1P1, ELP4, ZSCAN32, RIN3, CACNA2D4, ZNF449, TFAP4, DKFZp451B082, KBTBD7, PKIA, NTRK1, TET2, UGDH,
EMC4, SMPD1, SNRPD2, TAF7, SLC35G6, SLC27A4, UBXN8, PPOX, TNFAIP6, PLOD3, MIR320A, IL7R, CEP295, WASHC5, RPN2, ZNF160, TFF3, SRP54, ERCC6, ZNF620, BBLN, ZNF738, NSDHL, NSD2, RPL36A-HNRNPH2,
SYVN1, NAGK, ATP5MG, DNAL1, ZNF623, AMT, ZNF470, TADA3, IDI1, ZNF780B, FDPS, ICA1, ST7-OT4, NELFB, ZNF767P, CRLS1, SLC35E3, RAD9A, NID2, ANKS3, DOK4, CTH, SIX5, UNC5CL, DDX23,
LOC339803, HEMK2, VPS33A, SAP130, STAG3L4, RPS23, TRMT11, DDX54, F5, RPL36AL, CD1D, TTC16, RND1, ZNF254, TMEM86A, EIF3K, ACOT9, LYRM4, CYP4F12, SNORA9, HCK, AKAP8L, CFAP418, IKBKG, CASD1,
SDAD1, HECTD4, LRIF1, MTMR14, C4orf46, DIS3, COX15, RXRA, FUNDC2, SMYD2, AQP9, ACTR3B, TACO1, CABIN1, NUP42, DYNLT2, BRF1, MSTO2P, SPATA33, COIL, NFKBIB, DHX57, TERF1, METAP2, VAMP7,
TBC1D16, SLC35G2, PAQR3, SLC41A1, CHAC2, METTL18, ARHGAP19-SLIT1, RPL28, ZC3H13, ATP8B2, SYNGR4, SLC35B4, NSFL1C, ANKHD1, FBF1, SPIRE1, PGAP2, PIAS2, NIF3L1, MARCHF7, FAM50B, NUP93, DYNC1LI1, RFC3, AKTIP,
LARP1B, BRPF3, C19orf33, ORC1, SLC35D4, KCTD20, NUSAP1, NME1, HSD11B2, ZNF43, KIF4A, POP4, ZNF717, BCO1, CAPN1, SLC35C1, FAM204A, DDX60L, APOBEC3B, SNORD59A, RNLS, RIOK1, MIR4657, CHURC1, IFT52,
CCDC25, MSTO1, NDUFA2, STYX, RABL6, MIR15B, HSP90AA1, BLOC1S3, NEU1, TRMT6, UBL7, XXYLT1, FANCG, LOC285074, NMT2, NCAPD3, ZNF611, PAM, OTUD5, ALKBH1, FXYD6, SAMD9L, TTK, ERMAP, VIL1,
FANCE, CD274, PSME3, DEGS1, AIG1, ZNF440, TSC1, PRELID1, FGF1, COX7A2, ZNF16, PSMD7, ATP10D, SEC61A2, SAMM50, NCSTN, ERVK13-1, REEP5, SLC71A1, ZNF121, LOC647323, CWF19L2, ZDHHC20, SLC25A34, ZNF133,
STING1, AAK1, CARD16, KBTBD4, RAVER1, MECOM, LOC644838, EIF2S3, SLC9A6, SHFL, POLR2F, ISOC1, WDR4, ABT1, PHPT1, APOOL, NEMP1, ZNF112, PRPS1, EOLA1, HEY2, C12orf60, ZNF70, COMMD5, ZNF559,
CSNK1G1, NOPCHAP1, PCDH12, ZFAND4, CPNE8, RPS4Y1, MORN5, MIS18A, HIKESHI, NUCB1, NUP205, MIR3655, ZNF513, C4orf51, RAB4A, ATF1, ERMARD, DIP2C, ZNF628, BPHL, APC, UROD, SKA3, ATP11A, MIR718,
POLR2C, SLC30A7, RAET1E, ZNF823, POMP, ANKRD53, DNAJC28, RNF123, POLR1B, ADO, CDK5RAP1, GPR157, DPCD, MRPL55, SMIM8, XRCC2, TTC21B, POLE4, UBE2Q2P1, SUV39H1, POLR3D, RAPGEF5, NOS1AP, FBXW7, BUD13,
SMG8, GOLPH3L, DEDD2, NIT2, SSBP2, RPP25, CCNG2, ZNF747, NDUFS7, SGTB, KRIT1, NOL10, YIPF4, LOC399815, H2BC8, MFAP1, DOCK9, PRDX4, ECM2, LINC02872, SMG6, JPX, ALKBH4, EMC7, ZNF446,
MRE11, EMC3, B3GALNT1, DDO, PEX16, PGM3, H2BC21, LINC00652, EXO1, MIOS, TXLNG, NOL11, KIAA1614, HLA-L, DHFR, RPL10, AGBL2, YOD1, BPNT2, USP53, IP6K1, GFUS, COP1, WDR19, GLMN,
BTNL3, PSENEN, SLIRP-OT1, GDPD1, ZFP3, ARAF, CDKAL1, RECQL5, TMEM42, KANK1, SRGAP3, EEIG2, ZNF300P1, CLDN23, SPAST, SEC16A, MTIF2, OSBPL1A, POC1A, LINC00426, LOC100270746, TNFRSF14, ULK3, CENATAC, MSANTD4,
NEO1, MIR3606, ERI2, PWP1, RAN, MCAT, RUFY3, RPP30, OSGIN1, MYDGF, PACRG, ALG12, ZNF221, CTR9, ERGIC3, EMB, SUGT1P1, CLIP4, ZNF230, MAP1S, FOXK2, SMIM15, UHRF2, GNPDA1, PSMA5,
UBXN10, LINC00102, TBC1D7, NICN1, ASPM, UQCC1, MLST8, PRMT7, USP1, ARHGEF11, NEURL4, ADAMTS12, SLC39A8, LGALS1, CYTH2, MIR155, ZNF761, MIR4720, SLC71A3P, CHEK2, DPF3, EPM2A, CDC123, ZNF341, COMMD1,
MIR4289, ZFPL1, ZNF765, ACTR5, KAT5, MDM2, MIRLET7I, HEATR5A, CMSS1, PSMA2, ZNHIT6, SLAMF8, MSANTD2, MIR3189, IRAK1, WBP4, EID1, HMG20B, IKZF3, PEX11B, ARB2A, TMEM203, SLC7A6OS, GEMIN6, RITA1,
ETFDH, ZNF546, NUP214, NT5C, G6PD, NME1-NME2, PDCD7, ASB1, DDX47, AP3S1, CCDC134, SLMAP, OGG1, NCAPH2, GBP5, KLHDC1, COPS8, RNF113A, RCOR1, EPB41L4A-AS1, ZNF845, CIBAR1-DT, LOC728752, BTBD10, LDAH,
EMSY, DUS2, TTC19, MRPL37, C1QTNF1, FAM24B-CUZD1, LGALS8-AS1, NRDE2, ERV3-1, DPP3, CIMAP3, SRCAP, ZNF630, WBP11, SERPINI1, TYK2, BMAL1, DYNC2I2, VANGL2, LINC00115, ACTR6, DTYMK, TBC1D8B, CDC5L, SUMO2,
RXYLT1, SFXN5, SLC46A3, ZNF527, PLGRKT, ZNF555, MIR4733, VWA8, PEX7, PTCD1, CAPZA1, CFAP206, MRTO4, GALM, DNAL4, SLC30A6, XPO5, NCOA7, PLEKHG6, FNDC9, ASMTL, PSEN1, UXS1, CA11, CYB5R1,
CYRIB, CAPN13, DNAJC24, RO60, METTL26, SWT1, SNORA60, GOLGA7, TIPIN, ESPL1, CCT2, EIF3J, ZNF880, TCTN1, PFKFB4, ASB8, OPHN1, SRBD1, ANXA7, MT1F, ZNF563, RPP25L, ATP5MJ, NCAPG, CIMIP6,
ATP6V0A1, LYRM9, ZSWIM7, HP1BP3, FBXL19-AS1, ZNF544, RUFY1, RNPEP, UBXN1, CEP350, COX18, MYO19, MAK16, ZNF274, MRPL11, PTPN4, RHOJ, GDAP2, ZFP28, C22orf23, ZNF772, ELP6, EZH2, PAPSS1, CAMLG,
LOXL3, ZNF77, DNAJA3, MCM3AP, C8orf48, PHF20, PSMG3, ACP3, HNRNPA1L2, TANGO6, SIRT2, FKBP8, EPSTI1, KCNN4, BOLA3, TAF2, COX7C, UVSSA, PER3, DDX60, BTN3A2, LOC93432, ACAP2, GRIPAP1, METTL21A,
C1orf174, LOC148413, MRPL12, LOC100287015, LOC554206, ZNF879, UBE2R2, ARMC10, SPI1, P2RX4, UBE2J1, MRPL1, LRRIQ3, ZNF75A, ILF3, DRAM1, GGH, SLC10A3, ERAL1, NCF4, TAF5, SLC2A4, HERC3, SELENOF, THSD7A,
SSX2IP, SAE1, WDCP, INO80D, USP49, CHMP1A, PSEN2, SVIP, TRAPPC8, CLPX, DEPDC1B, C2orf42, URB1, NCAPH, THPO, SLC26A6, MRPS31, NDUFAF8, AFG1L, TRAPPC2B, VAV2, TIPRL, MRM3, AP5Z1, QPCT,
TXNDC12, CCM2, COL12A1, SH3BGR, TBL3, EGR1, GART, PUS7L, MBTD1, BLM, MAP3K6, GPR176, SMYD4, NAA25, ZNF250, SMIM7, OCLN, TPGS1, ATG16L1, DRG1, NFRKB, CDC23, LOC100499489, NAP1L2, H1-0,
DCDC1, DNAI3, FLVCR1, MCM4, A2M, AURKB, H3-3B, SLC2A1, MARCKS, MZT2B, LOC652276, IDH3B, HMGXB4, TXN2, IBA57, RMND5B, TIGIT, BICD1, GLB1, CNPY2, NAT2, ECI1, SGO1, MATCAP2, CCDC137,
ZNF815P, ADCK1, GSTO2, OMD, ALDH3A2, ANLN, AHCYL2, LOC100134868, TMEM139, IFT74, TPRKB, RPIA, RBMX2, MIMS1, ICA1L, SLC25A46, ENTREP1, KIAA1143, EEF1E1-BLOC1S5, GALNT11, ULK4, ZNF8, SLC25A27, DZANK1, ZFP37,
INO80, EIF1AX, VIPAS39, LMAN2L, TARS2, RDX, SF3B4, PSMD14, ZNF721, C1GALT1C1, SAMD9, GSTM3, CRADD, TPR, LAYN, POLH, CENPE, EHMT1, SNORA24, TSPAN4, UCKL1, C11orf96, ZFYVE9, ADAMTS6, RSL1D1,
ZNF613, ATG4A, RIN2, NCAPD2, CXCL17, EIF5B, HDIP1, USE1, ZNF629, CCDC68, ZNF180, PIP4K2C, NDUFA12, ALDH4A1, CDCA7, PPIL3, COPE, HCG11, CENPO, STOML2, SELENOS, RAB11FIP2, SH3YL1, ZFP90, ZNF45,
RSU1, ME1, CD163L1, STRN, DDC, DPY19L4, CYTH4, CCDC124, MMGT1, ZNF500, MRPL45, CPAP, PIP5K1A, ANKRD49, PPM1K, L2HGDH, YLPM1, GINM1, VSIG10, ODR4, B3GNT7, TSGA10, CDV3, CCDC7, TMEM192,
NXPE2, TSLIG2, COMMD8, FLJ36777, NFATC3, SNORA26, IFT172, CBL, LOC100128288, APOO, SPICE1, DESI1, VPS4B, MIR497, RAB3GAP2, FXYD5, SNU13, SEC16B, PTRH1, MEX3B, PECAM1, HSPB6, MRPS27, KCNJ8, ZNF763,
DXO, TIMM13, TMEM68, SMCR8, FANCL, HIP1, FAM168B, SLC38A9, VPS18, TOM1L2, POLR2H, H3C11, APCDD1, ZNF30, FBXL18, LOC81691, TTTY15, FPGT-TNNI3K, SSR4, WWP2, APOD, FLVCR2, PDX1, JMJD7-PLA2G4B, SLC44A1,
NOP14, RBFA, RNASEL, RPA2, ALG1, MYBPHL, CYB561D1, HERC1, PPM1M, DHX58, WDR45, CCNB2, ARID2, NTMT1, DDX11L2, RANGRF, TSACC, PACS2, SCMH1, UBAP2, MSTN, LOC648987, NAA38, AP1S3, KLHL4,
LOC728743, CENPU, CSNK1G2, SAXO6, LRFN3, MSH2, TUBB3, CWC22, USP51, ZNF524, MIR4774, UST, QDPR, HDAC5, SOX10, RAD54B, LOC284865, CYP4A11, WDR13, CBY1, PUS3, ERMP1, COPG2, DNAJC17, OXR1,
MIR4754, MBTPS1, YTHDF1, WDR35, DKC1, GLTPD2, NXT1, RNF149, IGSF23, WIPF2, MRPL45P2, TBC1D19, RNGTT, YARS1, BFAR, DENND5A, POLR2L, SMIM13, BTAF1, CD99P1, MRPL32, C9orf40, PIGB, C1D, BTBD9,
GPAM, ZNF737, MYO1G, PSMD8, OCIAD1, XPR1, ETV7, MED16, ANKFY1, ZNHIT3, AGPAT5, CCNB1, CNPPD1, APLF, OAS1, SUPT20H, SLC1A4, RMC1, ZNF174, SKA1, LOXL4, H2BC12, NDUFB9, RIDA, ANKRD9,
LAS1L, SLC7A5P2, ADAT2, LRRN4CL, TAF4B, NKAP, XK, IMPA2, CPSF4, TMEM106B, MYNN, ZFYVE16, COPS7A, TEFM, CDKN2B, PABIR3, ZNF785, RAD50, PHACTR4, TRIM52, CYSLTR1, HDAC6, GNPDA2, PYHIN1, CCDC85B,
SNAP47, PPP2R5D, SLC10A7, PRPF31, ATP8B4, ELP1, PSME4, SULT1C2, SETDB1, RASA1, EXO5, SRP68, KNSTRN, SNORD46, TMEM126B, FHIP1A, SNX14, CHST5, WDR24, GNL3L, ZNF433, SYT11, RCL1, ZNF776, SRRM1,
TMEM250, DRG2, ATF6B, LOC554223, RPS6KB2, ZNF675, ZDHHC6, ZNF493, STRIP1, ZNF566, MIR1284, ARMCX1, TP53BP2, AHI1-DT, SUPT6H, NUDCD2, TRIM41, NDUFA9, MINDY4, CBLC, ARL2, DBF4B, TOMM5, WDR11, R3HDM4,
MRRF, TPPP3, IK, CEP19, SKIDA1, SLC35A1, DSCC1, RBM27, KLHL3, UMPS, ST8SIA4, WRAP53, PRKDC, KMT5C, RNMT, WDR3, SEC61G, TMEM101, ZMAT1, SEPTIN7P9, ZRANB1, ZNF808, LAX1, C9orf78, PCCB,
DBR1, GGCT, MIR4741, NIPAL3, CKMT2, ME2, ATP23, RNU6ATAC, SUPT16H, NDUFV1, PFKM, SNRPG, HOPX, LINC02817, PARVG, IDH3A, SNRNP200, ATG13, LOC93622, MXRA7, N4BP2, LRATD1, GRHPR, PARP14, ZNF432,
ZNF616, CANX, CD79A, HDX, ZBTB6, CTSK, ZNF417, SYTL2, BMS1P4, ARSK, TPX2, VPS9D1, SCYL2, PIBF1, TRNAU1AP, DBF4, FAM86C2P, ZNF614, UQCR10, EPB41L5, ACYP2, RNF2, FAM86DP, TMEM184C, TMEM45A,
ZNF700, CYBA, CLEC4A, COQ6, ITPA, MPHOSPH6, BST2, TMEM237, MRPL20, EIF2AK2, KIF3B, SENP1, HNF4A, MTFR2, PLAG1, PLS1, VCPKMT, ZNF18, IFT22, TRPM7, UMODL1, PMPCA, RPLP2, FAM156A, ACADM,
RAD51, SPG7, ELMOD3, CCDC14, UPF3B, NCAPG2, TMC4, STX7, NAPEPLD, POLR3K, PELI2, CARF, EIF6, ZNF559-ZNF177, BBS4, SCO1, SDE2, NAALADL2, DEAF1, NDUFB11, C1QTNF2, ATRX, ZNF572, LOC283922, RPL39,
RBM18, CACTIN, FAM177A1, HARBI1, EDNRA, SLC25A42, TNKS2, HLA-H, CNTF, DNA2, MIR3665, AGPAT4, MOSPD3, SLC25A5-AS1, LNP1, RAB27B, SLC35E4, CCAR1, JMJD7, CNTLN, SULT1C4, RAD52, C16orf46, ODAD4, DUSP23,
WDR12, GAPVD1, EEF1E1, CAPRIN2, EIF2B3, PACSIN3, ARL14, TMEM219, SNHG9, RUFY2, SRI, NOL9, CNIH4, SLC16A6, SLC7A11, ZNF20, ARL3, ZNF436, BBS1, TUBGCP4, MPI, CD300E, SFRP4, RBM10, ZDHHC12,
LONP1, HSPA4, NSMCE2, EVA1C, GTF2F2, GNA14, PLPBP, LOC100287042, METTL8, ZNF106, GOLM2, PTPA, ZNF670, NDUFA1, DPH6, CFAP52, MIR4729, E4F1, MPP4, PRKAR1A, CDC16, ZBTB21, TCOF1, ATP13A4, ZNF420,
SLC25A5, MIR615, MGAT1, LGALS4, SP4, CFL1, NMRAL2P, BTN2A2, CYP39A1, ZNF506, ISG20, UGGT2, LEKR1, CHCHD10, ATP7B, OIP5-AS1, FLVCR1-DT, HPGDS, BAP1, PRECSIT, MBOAT7, COPB2, CPLANE2, ANAPC15, CDCA5,
PLAU, EXPH5, DDX27, GATB, SNORA63, BCAP31, ZNF846, TM9SF2, MRPS12, TEPSIN, ADH6, SNORD28, TAF3, IDE, WNK1, CC2D2B, NDOR1, BLTP3A, USP8, PLRG1, WDR20, TEX22, KIF2C, BRIP1, BIRC2,
CRACR2B, ERBB2, TBXA2R, LINC00235, ERGIC1, USPL1, ZRANB3, ZFP36, ZNF165, ZNF816-ZNF321P, SAMD12-AS1, BST1, UBE2S, RASSF6, TTBK2, AP2A1, TRMT1L, TELO2, PPHLN1, IL7, TRIM9, PSMD3, MGC72080, ZNF398, YEATS4,
YBX2, ZNF223, HDAC1, BRF2, NUCB2, COMMD4, IL1RAP, CERS5, ZNF266, ASB6, RPRD1A, MAP2K7, ARL2-SNX15, IRF2, TMX1, B3GNT3, ZRSR2, SNORA4, SRXN1, USP46, EIF1AY, KDM3B, EVI2B, PSMB5, TVP23B,
RBM22, SEC22A, KIF20B, TMEM125, ABCA5, UBTD2, ANKHD1-EIF4EBP3, PLEKHG7, RINL, ZNF703, DCAF1, TTC8, AMPD2, PKP3, ZNF414, PCGF3, ZNF627, TMEM65, MAP3K13, TRIM37, CIP2A, TMEM41B, SHROOM4, IL40, TMEM33,
ASAH2B, ACACA, OIP5, LOC100128531, ZNF624, SCML1, ZNF211, AP3S2, CPA6, PIK3R4, SLC25A51, RPL36A, PDE4D, MYCBP2, SPATA18, MPP2, PPIC, BOLA1, CDHR5, CLDN15, TJAP1, HDDC3, VPS35L, ABCD1, PDP1,
ZNF571, BBIP1, LINC00111, ZNF528, METTL2B, FBXO24, C8orf76, MED7, RRM2, NGDN, DCAF4, NDUFA6, RFWD3, PDHA1, FAM3A, DMAC2L, LOC100287036, MIGA1, RWDD4, TUFM, PSMD13, NAXE, TOMM70, PLA2G12B, SYNC,
CAT, ZDHHC16, NR2C1, RNF169, SYDE1, ANKRD36, ZMAT5, RIN1, MIR4519, MTHFSD, BOD1L1, LARGE1, POLR1A, KLHL12, SIRT1, ARL11, PTCD3, GLMP, CYB561A3, CEP43, UCHL5, LACTB, YAE1, THSD1P1, GMEB2,
PACS1, ZNF780A, ABLIM1, GRWD1, ZNF41, SNORA68, CELF1, ATG4C, RPS5, TOMM22, DARS2, PPAT, H2AC25, TXLNGY, MRPS15, GTF2H3, FLJ30679, NPAS3, APOBEC3C, SORL1, H4C3, SLC13A2, ZFPM2, KIF14, SCAMP1,
ZNF671, ADCK5, TMPPE, RNASE1, CPOX, PNISR, KCTD14, ZNF140, NUP155, FOXA3, AIMP1, MIER3, LOC100288846, MCMDC2, MIF4GD, GIPC2, TMEM14B, FBXW9, PEX39, ZNF7, NFXL1, SLC75A1, KATNB1, ZNF260, ABCB7,
TUBD1, BCL2L12, HSD17B7P2, L3MBTL2, ACTR3C, MTERF2, ZNF793, VPS4A, ZNF813, TMEM161B, GPKOW, PTDSS1, ZNF81, SLC30A1, ZNF468, CKAP2, TMEM256-PLSCR3, COQ7, TMEM234, PEX19, ACER3, PPFIBP2, TGS1, TBCC, CCDC174,
NKRF, TPMT, COPS2, RARS1, CHKA, ZNF621, MRPS21, OPA3, NBR2, PGAP4, PPP1R3E, ZWINT, ARK2N, MAP2K5, RAP1GDS1, HMCES, LOC441242, SEPTIN7P2, APEX2, CAGE1, CDC26, CLYBL, ARV1, ANKIB1, SEPHS1,
PPWD1, RRAS, LRP11, ZNF766, TLDC2, TAF12, KDSR, RNU4ATAC, TMEM256, FAF2, KATNAL1, MANSC1, TCEAL3, ZNF816, SNORA17A, PRXL2A, IFT70A, PATJ, LRRCC1, POLL, PRC1, APH1B, RWDD2A, PITPNC1, ADAM15,
SERINC1, MST1R, SNRNP25, MSRA, PGM2L1, RWDD1, ACTR10, ZNF564, MTHFS, MPC2, PDHB, CENPP, WIPF1, MRPL19, NUDT5, ATP9B, MED6, ZNF234, SLC25A1, MIR564, CES3, CCNG1, UBLCP1, SDSL, ZNF284,
ZNF226, INSIG1, ARL9, ZNF600, KPTN, SMIM20, SNORD103C, TRIM59, BRK1, PHAX, METTL14, RPS15, MIPEP, NDUFS4, RBM34, SLC25A6, SYNJ1, ABL2, H3C10, POU6F1, ZNF804A, SNX2, ZNF14, TAB3, RRP15,
HSD17B4, KDM6B, TRAP1, FUT6, BLOC1S5-TXNDC5, NF1, DTX3, DNTTIP1, HSD3B7, DCUN1D1, PIP4K2B, ST6GALNAC1, SHARPIN, NUDT18, CHIC1, TAPT1, H2BC26, ARL1, TMPO, EXD2, ZNF426, FAM222B, SNORD24, FUNDC1, MAP3K4,
DDX11, CNEP1R1, EXD3, SVBP, FIG4, MFN1, ARL6, CEP89, MMAB, CATSPERG, HMGN2, ZNF354C, FUBP3, RRP12, SHPK, DENND11, MIR4716, HERC6, CASC2, ANXA13, CUL3, MIR4270, MTMR9, ZC3HC1, ABRACL,
R3HCC1L, RUNDC1, GTF2F1, EEF1AKMT1, SMARCAL1, ZNF239, ITPKA, ETFA, UBQLN1, BTF3, ATP5IF1, PMS1, RBKS, PHC1, LOC100132781, NARS2, PTOV1, SLC60A2, ZNF487, ZNF701, SRSF6, SLC25A21, HSD17B14, POM121, PSTK,
CLIP2, SLIRP, NLRP14, FAM110D, EXOC7, DNAH7, TIMELESS, ARHGEF18, MTRF1, TRIP4, STX12, GGPS1, IGBP1, PAPOLG, FAM135A, RETSAT, THAP7, SARS2, ENTR1, GCFC2, LRRC34, H2BC17, NCBP2, CIRSR, HACD1,
AK8, ICAM2, NEDD4, B3GALT5, ZNF132, RAMAC, ZFP1, CAPN15, UBE2D1, HSCB, DERA, CHM, LZTR1, SECTM1, INTS4, BOLA3-DT, BPNT1, ATG2B, RBM42, PHF14, OAS3, SAMSN1, COG8, MTA3, RBSN,
PGRMC2, ZNF382, LINC02909, ASNSD1, AGTPBP1, CRCP, ST20, SNORD18A, EXOC1, MAB21L3, EDEM3, ZNF615, DHPS, CFL1P1, ADGRF3, LINC00852, IKZF5, ACVR2A, SF3B2, MON2, PCDH18, SMC1A, TM9SF1, SNORD75, ZSCAN9,
H2AC17, NIPBL, RIPK3, ZNF32, PKIB, SACK1B, H2AC8, SUCLG1, SPIN4, INTS14, ENO2, TMEM59, MAML1, MIR3921, ANAPC10, KIF15, HMGN4, PSMD10, GPATCH3, ALG3, OSMR, FIRRM, ATP5ME, DYNLT3, LINC00526,
UVRAG, GMPR, TIMCC, ZKSCAN4, ERCC4, TMED1, C18orf54, MANEA, EIF3I, OSTC, SLAIN1, SMIM11, NIPA1, INSR, DTWD2, MIR933, POM121C, UBL5, STIL, PYROXD1, ZNF565, SNORD19, APEH, PIGA, VPS39,
COX16, FBXO22, SEC24C, SLC25A12, ATG12, INCENP, PXT1, ITGB1BP1, C15orf40, ARSA, NAA15, RMND1, ZNF12, CDK19, APBA1, RIOK2, PPARA, TP63, SSH3, RTF2, ACSL4, IRAK4, SLC35F2, VAV3, OTUD6B,
STARD4, MCPH1, MXD1, RPS6KA4, XKR8, RTL8A, DPY30, LOC100507501, IFI27L2, THNSL1, ZNF350, LETMD1, CNOT9, DNAJB14, ZNF222, MIR320C1, SRP72, SPG11, FNBP1L, ZNF577, ARMH1, ITGA2, PMS2P4, TRMT2B, UBXN7,
PDSS2, C1orf226, OGFOD2, CDC7, TLCD1, PIM2, QNG1, AKT1S1, LYRM2, TOP3B, CISD2, NCK1, MRPL54, NUDT7, HERC5, ORMDL3, TMEM161A, H2AC12, APRT, DENND2C, PAICS, CAAP1, MYO5A, TBCE, FAM161B,
EIF3B, PQBP1, PCSK7, BRMS1L, LSM5, AMER1, POP7, RUSC2, AAR2, CDAN1, COX6A1, RFC4, AHI1, UTP14A, NTN4, CDA, TRAPPC5, NDUFA8, MT2A, C5orf34, ZCRB1, ARRDC2, TMEM183BP, BCL7B, ZC4H2,
SERP2, LOC100272217, DPP9, ERAP2, SMCR5, LOC100128398, CNOT10, AXDND1, R3HDM1, SNORA61, AGBL5, QRSL1, HYKK, ATP1A2, RPPH1, CFDP1, PWWP2A, RABIF, SMC6, HMGCR, ZNF668, NAGLU, PI4KB, POFUT4, URB2,
SUB1, ZNF317, LENG8, PSMC4, RFXANK, URB1-DT, SUPT3H, RBL1, NDUFS5, GRSF1, HSPA13, GTF3C6, TMEM140, ZNF503-AS1, CRYBB2P1, KIZ, GLT8D1

Set: H3K27ac_Duodenum Smooth Muscle
